AC010980.2
Homo sapiens, miEAA, NPInter mature

microRNAs (9):
hsa-miR-129-2-3p, hsa-miR-129-5p, hsa-miR-130a-3p, hsa-miR-181b-3p, hsa-miR-23a-3p, hsa-miR-23b-3p, hsa-miR-23c, hsa-miR-4262, hsa-miR-489-3p
